Organism: Homo sapiens
Source: SMPDB, Enrichment Map gene sets

Genes (3):
ACE, AGT, REN

Pathway: Perindopril Action Pathway
Identifier: SMP0000152
